mmu-miR-466k (microRNA 466k)
Mus musculus, RegNetwork

Targets (137):
- Abhd17b (abhydrolase domain containing 17B)
- Adipor2 (adiponectin receptor 2)
- Ajap1 (adherens junction associated protein 1)
- Ank1 (ankyrin 1, erythroid)
- Ankrd34a (ankyrin repeat domain 34A)
- Arih1 (ariadne RBR E3 ubiquitin protein ligase 1)
- Asic1 (acid-sensing ion channel 1)
- Atrn (attractin)
- B3gnt9 (UDP-GlcNAc:betaGal beta-1,3-N-acetylglucosaminyltransferase 9)
- Bcor (BCL6 interacting corepressor)
- Bptf (bromodomain PHD finger transcription factor)
- Brinp3 (bone morphogenetic protein/retinoic acid inducible neural specific 3)
- Calm1 (calmodulin 1)
- Capn6 (calpain 6)
- Catsper4 (cation channel, sperm associated 4)
- Ccdc97 (coiled-coil domain containing 97)
- Cdc27 (cell division cycle 27)
- Celf1 (CUGBP, Elav-like family member 1)
- Cnot7 (CCR4-NOT transcription complex, subunit 7)
- Cntn3 (contactin 3)
- Col25a1 (collagen, type XXV, alpha 1)
- Csnk1a1 (casein kinase 1, alpha 1)
- Dcx (doublecortin)
- Dedd2 (death effector domain-containing DNA binding protein 2)
- Dlg1 (discs large MAGUK scaffold protein 1)
- Dmd (dystrophin, muscular dystrophy)
- Dusp16 (dual specificity phosphatase 16)
- Ebf3 (early B cell factor 3)
- Elfn1 (leucine rich repeat and fibronectin type III, extracellular 1)
- Elfn2 (leucine rich repeat and fibronectin type III, extracellular 2)
- Elovl3 (ELOVL fatty acid elongase 3)
- Elovl5 (ELOVL fatty acid elongase 5)
- Epc2 (enhancer of polycomb homolog 2)
- Ephb1 (Eph receptor B1)
- Fbrs (fibrosin)
- Fezf1 (Fez family zinc finger 1)
- Fign (fidgetin)
- Foxg1 (forkhead box G1)
- Fubp1 (far upstream element (FUSE) binding protein 1)
- Gabrb3 (GABRB3, gamma-aminobutyric acid type A receptor subunit beta 3)
- Gcn1 (GCN1 activator of EIF2AK4)
- Gfra2 (glial cell line derived neurotrophic factor family receptor alpha 2)
- Golph3l (golgi phosphoprotein 3-like)
- Hif1an (hypoxia-inducible factor 1, alpha subunit inhibitor)
- Hivep2 (human immunodeficiency virus type I enhancer binding protein 2)
- Htr2c (5-hydroxytryptamine (serotonin) receptor 2C)
- Igf2bp2 (insulin-like growth factor 2 mRNA binding protein 2)
- Itsn2 (intersectin 2)
- Jade2 (jade family PHD finger 2)
- Jarid2 (jumonji and AT-rich interaction domain containing 2)
- Kat6a (K(lysine) acetyltransferase 6A)
- Lhx6 (LIM homeobox protein 6)
- Limd1 (LIM domains containing 1)
- Lpp (LIM domain containing preferred translocation partner in lipoma)
- Lrrk1 (leucine-rich repeat kinase 1)
- Lsm2 (LSM2 homolog, U6 small nuclear RNA and mRNA degradation associated)
- Macroh2a2 (macroH2A.2 histone)
- Mal2 (mal, T cell differentiation protein 2)
- Mapk10 (mitogen-activated protein kinase 10)
- Mdga1 (MAM domain containing glycosylphosphatidylinositol anchor 1)
- Mecp2 (methyl CpG binding protein 2)
- Mnt (max binding protein)
- Msi2 (musashi RNA-binding protein 2)
- Mxd1 (MAX dimerization protein 1)
- Net1 (neuroepithelial cell transforming gene 1)
- Neurod2 (neurogenic differentiation 2)
- Neurog2 (neurogenin 2)
- Nkx2-3 (NK2 homeobox 3)
- Nmnat2 (nicotinamide nucleotide adenylyltransferase 2)
- Nppc (natriuretic peptide type C)
- Nrf1 (nuclear respiratory factor 1)
- Nrip3 (nuclear receptor interacting protein 3)
- Nrxn1 (neurexin I)
- Nrxn3 (neurexin III)
- Onecut2 (one cut domain, family member 2)
- Pafah1b1 (platelet-activating factor acetylhydrolase, isoform 1b, subunit 1)
- Pakap (paralemmin A kinase anchor protein)
- Pcsk2 (proprotein convertase subtilisin/kexin type 2)
- Pfn1 (profilin 1)
- Phf1 (PHD finger protein 1)
- Pigh (phosphatidylinositol glycan anchor biosynthesis, class H)
- Pnn (pinin)
- Pnpla6 (patatin-like phospholipase domain containing 6)
- Ppp1r9a (protein phosphatase 1, regulatory subunit 9A)
- Prokr2 (prokineticin receptor 2)
- Psme3 (proteaseome (prosome, macropain) activator subunit 3 (PA28 gamma, Ki))
- Ptgfr (prostaglandin F receptor)
- Pwwp3b (PWWP domain containing 3B)
- Pxk (PX domain containing serine/threonine kinase)
- Rbm24 (RNA binding motif protein 24)
- Ric8b (RIC8 guanine nucleotide exchange factor B)
- Rnf220 (ring finger protein 220)
- Rtn1 (reticulon 1)
- Rybp (RING1 and YY1 binding protein)
- Sat1 (spermidine/spermine N1-acetyl transferase 1)
- Scn8a (sodium channel, voltage-gated, type VIII, alpha)
- Scrt1 (scratch family zinc finger 1)
- Sertad2 (SERTA domain containing 2)
- Shoc2 (Shoc2, leucine rich repeat scaffold protein)
- Sin3a (SIN3 transcription regulator family member A)
- Slc16a6 (solute carrier family 16 (monocarboxylic acid transporters), member 6)
- Slc4a4 (solute carrier family 4 (anion exchanger), member 4)
- Slco3a1 (solute carrier organic anion transporter family, member 3a1)
- Smarca2 (SWI/SNF related BAF chromatin remodeling complex subunit ATPase 2)
- Sox6 (SRY (sex determining region Y)-box 6)
- Srf (serum response factor)
- Srsf2 (serine and arginine-rich splicing factor 2)
- St18 (suppression of tumorigenicity 18)
- St8sia1 (ST8 alpha-N-acetyl-neuraminide alpha-2,8-sialyltransferase 1)
- Sv2a (synaptic vesicle glycoprotein 2a)
- Sypl1 (synaptophysin like 1)
- Tardbp (TAR DNA binding protein)
- Tead1 (TEA domain family member 1)
- Timp2 (tissue inhibitor of metalloproteinase 2)
- Tmem151b (transmembrane protein 151B)
- Tmem47 (transmembrane protein 47)
- Tnpo2 (transportin 2 (importin 3, karyopherin beta 2b))
- Tnrc6b (trinucleotide repeat containing 6b)
- Trim9 (tripartite motif-containing 9)
- Ubtd1 (ubiquitin domain containing 1)
- Unc5a (unc-5 netrin receptor A)
- Unk (unkempt family zinc finger)
- Vps25 (vacuolar protein sorting 25)
- Vsnl1 (visinin-like 1)
- Wiz (widely-interspaced zinc finger motifs)
- Zbtb4 (zinc finger and BTB domain containing 4)
- Zeb2 (zinc finger E-box binding homeobox 2)
- Zfp36l1 (zinc finger protein 36, C3H type-like 1)
- Zfp449 (zinc finger protein 449)
- Zfp46 (zinc finger protein 46)
- Zfp518b (zinc finger protein 518B)
- Zfp608 (zinc finger protein 608)
- Zfp704 (zinc finger protein 704)
- Zfp827 (zinc finger protein 827)
- Zfp91 (zinc finger protein 91)
- Zfx (zinc finger protein X-linked)
- Zswim5 (zinc finger SWIM-type containing 5)
